Organism: Schizosaccharomyces pombe
Source: Gene Ontology annotations
Aspect: cellular component
Evidence codes: IBA biological aspect of ancestor

Genes annotated directly (2):
- ucp7 (UBA/TPR/DNAJ domain protein Ucp7): is active in, IBA
- ykt6 (SNARE protein Ykt6): is active in, IBA

Further genes annotated to more specific terms (204):
vps33, got1, dop1, psy1, aut12, atg2402, btn1, vps3, vps60, vps4, neo1, vps11, cnt5, ent3, cis4, sec13, cfr1, lsb6, vma21, ubx4, sec71, atg9, ret2, vps901, erv25,
cor1, trs23, shd1, sec27, pik3, sec21, atg1801, sst2, cnt6, vps68, atg6, end4, muk1, tca17, psd3, fsv1, any1, sst6, dnf1, erv41, pdh1, pxa1, chc1, pep3, sec74,
cmp7, vps17, sec24, lap2, vps54, trs130, snx41, atg24, yap18, atg15, erp5, SPOM_SPCC126.08C, bet5, emp70, trs120, vps10, bos1, trs33, bro1, fab1, vps38, apl3, sec28, mrl1, bch1,
apl4, SPOM_SPBC32H8.01C, sec231, hse1, sec22, exo8, pps1, vrg4, vps1302, vsl1, vps25, mug89, vps36, vps41, hva22, ist1, syb1, atg1803, ypt71, SPOM_SPCC613.03, ptn1, vps35, apm4, SPOM_SPBC1709.03, gid4,
pep12, rbd4, dot2, arc5, vps1301, atg20, emp24, snx3, vps26, sfp47, vps8, ypt3, hsp9, avl9, sec2302, sec31, mug33, vps51, ubp4, bet3, vps24, emp46, vps45, crn1, vps16,
glo3, aps2, SPOM_SPAC1F5.03C, vps29, clc1, sec72, yip3, sec8, sip1, vps52, vti1, apl6, pib1, ryh1, apl5, vps20, pan1, erp2, tlg2, vps55, cop1, vps53, end3, SPOM_SPAC16A10.03C, mvp1,
vps5, ent1, sst4, vps32, apl1, aps3, alx1, sec26, rav1, pep7, vps15, ape2, ypt2, ret3, apm3, cdc42, apm1, SPOM_SPAC824.09C, vac14, tlg1, sec16, trs20, SPOM_SPBC887.02, trs31, apl2,
nbr1, akr1, trs65, SPOM_SPBC19C7.11, gyp51, sfb3, SPOM_SPCC297.05, erv14, lcb4, isp6, ypt7, SPOM_SPAC1805.10, SPOM_SPAC15A10.06, vas2, syp1, tda3, SPOM_SPAC23D3.13C, sar1, erv46, svp26, erv29, vps28, ypt5, vta1, uso1,
did4, rer1, hrf1, did2

GO term: vesicle
Any small, fluid-filled, spherical organelle enclosed by membrane.
Identifier: GO:0031982
Parent terms: is a membrane-bounded organelle
Child terms with annotated genes: vesicle membrane (109); intracellular vesicle (202)
